GO term: CD4-positive, CD25-positive, alpha-beta regulatory T cell lineage commitment
Species: Gallus gallus
Database: Gene Ontology annotations
Description: The process in which a CD4-positive, alpha-beta T cell becomes committed to becoming a CD4-positive, CD25-positive, alpha-beta regulatory T cell.
Identifier: GO:0002362
Synonyms: CD4-positive, CD25-positive, alpha-beta regulatory T lymphocyte lineage commitment; CD4-positive, CD25-positive, alpha-beta regulatory T-cell lineage commitment; CD4-positive, CD25-positive, alpha-beta regulatory T-lymphocyte lineage commitment
Parent terms: is a CD4-positive, alpha-beta T cell lineage commitment; part of CD4-positive, CD25-positive, alpha-beta regulatory T cell differentiation
Aspect: biological process
Evidence codes: IEA electronic annotation

Genes annotated directly (1):
- TOX (thymocyte selection associated high mobility group box): involved in, IEA
